CTD Gene-Chemical Interactions
Organism: Homo sapiens
Source: Harmonizome
Chemical-gene interactions curated from literature

GSTP1, NFE2L2 (2,5-di-tert-butylhydroquinone)
TBXA2R (7-(3-(3-hydroxy-4-(4'-iodophenoxy)-1-butenyl)-7-oxabicyclo(2.2.1)heptan-2-yl)-5-heptenoic acid)
ALB, AOX1 (N-(2'-(dimethylamino)ethyl)acridine-4-carboxamide)
CAT, MAOA, MAOB, PRDX1 ((N-propargyl-(3R) aminoindan-5-yl)-ethyl methyl carbamate)
ATG7, BAX, BECN1, BID, CASP3, CASP8 ((4,4-dimethyl-2,2-bipyridine)(acetylacetonate)copper(II))
AR (trityl chloride)
GAPDH (Glyceraldehyde 3-Phosphate; An aldotriose phosphate that is the 3-phospho derivative of glyceraldehyde. It is an important metabolic intermediate in several central metabolic pathways in all organisms. (Chemical Entities of Biological Interest Ontology, CHEBI_17138))
TGFB1 (N(6)-benzyl-cyclic adenosine 5'-monophosphate)
HTR1A (1-(2-methoxyphenyl)-4-(4-(2-phthalimido)butyl)piperazine)
GABRA2, GABRA6, GABRB3, GABRG2, SSTR2 (Ro 15-4513)
CHRM1, CHRM3, CHRM4 ((4-(m-Chlorophenylcarbamoyloxy)-2-butynyl)trimethylammonium Chloride)
HTR4 ((endo-N-8-methyl-8-azabicyclo(3.2.1)oct-3-yl)-2,3-dihydro-3-ethyl-2-oxo-1H-benzimidazol-1-carboxamide)
POR (7,12-dimethylbenz(a)anthracene-DNA adduct)
TGFB1, TGFBR1 (2-phenyl-4-(3-pyridin-2-yl-1H-pyrazol-4-yl)pyridine)
HMGB1, MAPK1, MAPK3, MMP9, TNF (ethyl pyruvate)
PON1 (erucic acid; A docosenoic acid having a cis- double bond at C-13. It is found particularly in brassicas - it is a major component of mustard and rapeseed oils and is produced by broccoli, Brussels sprouts, kale, and wallflowers. (Chemical Entities of Biological Interest Ontology, CHEBI_28792))
APC (4-hydroxynonenoic acid)
SLC12A1 (Sodium Chloride Symporter Inhibitors)
CD86 (potassium mercuric thiocyanate)
BAX, BCL2, BIRC2, BIRC3, CASP3, CYCS (Dendroaspis natriuretic peptide)
CBS, CTH, MMP2, MMP9, TRPA1 (Hydrogen Sulfide; A sulfur hydride consisting of s single sulfur atom bonded to two hydrogen atoms. A highly poisonous, flammable gas with a characteristic odour of rotten eggs, it is often produced by bacterial decomposition of organic matter in the absence of oxygen. (Chemical Entities of Biological Interest Ontology, CHEBI_16136))
AGT (12-(3-adamantan-1-ylureido)dodecanoic acid)
GAPDH (heptelidic acid)
DLD (5-methoxyindole-2-carboxylic acid)
BCHE (tert-butylphenyl diphenyl phosphate)
ACHE (phosphorus chloride)
CFTR (5-butyl-6-hydroxy-10-chlorobenzo(c)quinolizinium chloride)
CCKAR (2-(2-((1H-indole-2-carbonyl)amino)benzoylamino)-4-phenylbutyric acid)
CAT, CRYZ, G6PD, GSR, ODC1, SULT1A1 (2,5-dihydroxybenzoic acid; A dihydroxybenzoic acid having the two hydroxy groups at the 2- and 5-positions. (Chemical Entities of Biological Interest Ontology, CHEBI_17189))
SLC22A12, SLC22A6 (gluconic acid)
